Organism: Homo sapiens
Source: Harmonizome dataset CTD Gene-Chemical Interactions
Set type: chemical
Association: gene-chemical associations by manual literature curation
Measurement: association by literature curation

Genes (9):
- CD40 (CD40 molecule)
- KLF2 (KLF transcription factor 2)
- LEP (leptin)
- NOS2 (nitric oxide synthase 2)
- RAC1 (Rac family small GTPase 1)
- RHOA (ras homolog family member A)
- SOD2 (superoxide dismutase 2)
- STAT1 (signal transducer and activator of transcription 1)
- TFRC (transferrin receptor)

Gene set: GGTI 298
Link: http://ctdbase.org/detail.go?type=chem&acc=C102521
